OCI-AML5
Homo sapiens, Harmonizome dataset COSMIC Cell Line Gene CNV Profiles

Human acute myeloid leukemia cell line; established from the peripheral blood of a 77-year-old man with acute myeloid leukemia. (BRENDA Tissue and Enzyme Source Ontology, BTO_0004621)

Set type: cell line
Association: gene-cell line associations by copy number variation of gene across cell lines
Measurement: copy number variation by microarray

Low copy number (5):
- RHD (Rh blood group D antigen)
- BCOR (BCL6 corepressor)
- AMY2A (amylase alpha 2A)
- AMY1A (amylase alpha 1A)
- BTNL3 (butyrophilin like 3)
